Preaxial Polydactyly
Rattus norvegicus, Rat Genome Database disease ontology annotations

Preaxial polydactyly, i.e., polydactyly on the radial side of the hand, is a heterogeneous category. Four types are: (1) thumb polydactyly, (2) polydactyly of triphalangeal thumb, (3) polydactyly of index finger, and (4) polysyndactyly. (OMIM)

Identifier: DOID:9005329
Parent terms: is a polydactyly
Child terms with annotated genes: preaxial polydactyly type IV (2); preaxial polydactyly II (2); preaxial polydactyly I (1); Guttmacher syndrome (1)
Evidence codes: ISO sequence orthology

Genes annotated directly (7):
- Hdac2 (histone deacetylase 2): ISO from ClinVar PMID:11302704
- Fbn2 (fibrillin 2): ISO from ClinVar
- Ogt (O-linked N-acetylglucosamine (GlcNAc) transferase): ISO from ClinVar PMID:25741868
- Kif1a (kinesin family member 1A): ISO from ClinVar PMID:25741868
- Efnb1 (ephrin B1): ISO from ClinVar PMID:25741868
- Rad51 (RAD51 recombinase): ISO from ClinVar PMID:25741868
- Ep300 (EP300 lysine acetyltransferase): ISO from ClinVar PMID:25741868

Further genes annotated to more specific terms (6):
Gli1, Gli3, Hoxa13, Lmbr1, Shh, Zic3
